hypogonadism
Mus musculus, Rat Genome Database disease ontology annotations

A gonadal disease that is characterized by diminished functional activity of the gonads.

Identifier: DOID:1924
Synonyms: hypergonadotropic hypogonadism
Parent terms: is a gonadal disease
Child terms with annotated genes: Borjeson-Forssman-Lehmann syndrome (1); Warburg micro syndrome (4); hypomyelinating leukodystrophy 7 (7); MEHMO syndrome (1); syndromic X-linked intellectual disability Cabezas type (1); X-linked intellectual disability-hypotonic facies syndrome-1 (2); hypogonadotropic hypogonadism (54); Boucher-Neuhauser syndrome (2); De Sanctis-Cacchione syndrome (1); Woodhouse-Sakati syndrome (1); gonadal dysgenesis (66); Klinefelter syndrome (30); eunuchism (7); Hypogonadism and Testicular Atrophy (6); Sexual Infantilism (1); Martsolf Syndrome (8)
Evidence codes: IAGP association of genotype and phenotype; IMP mutant phenotype; ISO sequence orthology

Genes annotated directly (74):
- Adgrv1 (adhesion G protein-coupled receptor V1): ISO from ClinVar PMID:24033266
- Aldh18a1 (aldehyde dehydrogenase 18 family, member A1): ISO from ClinVar PMID:28492532
- Ank2 (ankyrin 2, brain): ISO from ClinVar PMID:23861362
- Apc (APC, WNT signaling pathway regulator): ISO from ClinVar PMID:1316610
- Btd (biotinidase): ISO from ClinVar PMID:10206677
- Ccdc78 (coiled-coil domain containing 78): ISO from ClinVar PMID:25741868
- Chd7 (chromodomain helicase DNA binding protein 7): ISO from ClinVar PMID:17684005
- Ckap2l (cytoskeleton associated protein 2-like): ISO from ClinVar PMID:25741868
- Cul4b (cullin 4B): ISO from ClinVar PMID:25741868
- Cyp11a1 (cytochrome P450, family 11, subfamily a, polypeptide 1): ISO PMID:17880366
- Cyp17a1 (cytochrome P450, family 17, subfamily a, polypeptide 1): ISO from ClinVar PMID:10720067; ISO from CTD PMID:18645707
- Cyp19a1 (cytochrome P450, family 19, subfamily a, polypeptide 1): ISO from CTD PMID:9177373
- Dicer1 (dicer 1, ribonuclease type III): ISO from ClinVar PMID:25741868
- Edn1 (endothelin 1): ISO PMID:17880366
- Eif2s3x (eukaryotic translation initiation factor 2, subunit 3, structural gene X-linked): ISO from ClinVar PMID:25741868
- Fbn2 (fibrillin 2): ISO from ClinVar PMID:28492532
- Fgf8 (fibroblast growth factor 8): ISO from ClinVar PMID:25741868
- Fgfr1 (fibroblast growth factor receptor 1): ISO from ClinVar PMID:25741868
- Fshb (follicle stimulating hormone beta): ISO from CTD PMID:18449926
- Gabrb3 (GABRB3, gamma-aminobutyric acid type A receptor subunit beta 3): ISO from ClinVar PMID:28492532
- Gjb2 (gap junction protein, beta 2): ISO from ClinVar PMID:10204859
- Gm25541 (predicted gene, 25541): ISO from ClinVar PMID:38484052
- Gnrh1 (gonadotropin releasing hormone 1): ISO from CTD PMID:20063086 | treatment, IMP PMID:3097822
- Gnrhr (gonadotropin releasing hormone receptor): ISO from CTD PMID:15625238
- H1f4 (H1.4 linker histone, cluster member): ISO from ClinVar PMID:23945933
- Hsd3b1 (hydroxy-delta-5-steroid dehydrogenase, 3 beta- and steroid delta-isomerase 1): ISO PMID:17880366
- Hsd3b2 (hydroxy-delta-5-steroid dehydrogenase, 3 beta- and steroid delta-isomerase 2): ISO PMID:17880366
- Ighmbp2 (immunoglobulin mu DNA binding protein 2): ISO from ClinVar PMID:28492532
- Igsf10 (immunoglobulin superfamily, member 10): ISO from ClinVar PMID:28492532
- Il17rd (interleukin 17 receptor D): ISO from ClinVar PMID:25741868
- Il6 (interleukin 6): ISO PMID:20221887
- Kiss1r (KISS1 receptor): ISO PMID:12944565
- Lep (leptin): ISO from CTD PMID:15070752 | treatment, ISO PMID:21790658
- Lepr (leptin receptor): ISO from CTD PMID:17229951
- Lhb (luteinizing hormone beta): ISO from CTD PMID:15602022
- Lrsam1 (leucine rich repeat and sterile alpha motif containing 1): ISO from ClinVar PMID:25741868
- Map3k1 (mitogen-activated protein kinase kinase kinase 1): ISO from ClinVar PMID:25741868
- Mccc2 (methylcrotonoyl-Coenzyme A carboxylase 2 (beta)): ISO from ClinVar PMID:25741868
- Mcm9 (minichromosome maintenance 9 homologous recombination repair factor): ISO from ClinVar PMID:25741868
- Mlh1 (mutL homolog 1): ISO from ClinVar PMID:25741868
- Mpo (myeloperoxidase): ISO from ClinVar PMID:15108282
- mt-Co1 (cytochrome c oxidase I, mitochondrial): ISO from ClinVar PMID:15647368
- Ndnf (neuron-derived neurotrophic factor): ISO from ClinVar PMID:25741868
- Nlrp3 (NLR family, pyrin domain containing 3): ISO from ClinVar PMID:11687797
- Nod2 (nucleotide-binding oligomerization domain containing 2): ISO from ClinVar PMID:11385576
- Nr0b1 (nuclear receptor subfamily 0, group B, member 1): ISO from CTD PMID:7990958
- Nr5a1 (nuclear receptor subfamily 5, group A, member 1): ISO from ClinVar PMID:25741868
- Padi6 (peptidyl arginine deiminase, type VI): ISO from ClinVar PMID:31042289
- Pcsk1 (proprotein convertase subtilisin/kexin type 1): ISO PMID:11874690
- Phip (pleckstrin homology domain interacting protein): ISO from ClinVar PMID:25741868
- Pnpla6 (patatin-like phospholipase domain containing 6): ISO from ClinVar PMID:25033069
- Pnpla7 (patatin-like phospholipase domain containing 7): ISO from ClinVar PMID:31042289
- Pola1 (polymerase (DNA directed), alpha 1): ISO from ClinVar PMID:25741868
- Pold1 (polymerase (DNA directed), delta 1, catalytic subunit): ISO from CTD PMID:23770608; ISO from ClinVar PMID:25741868
- Polr3b (polymerase (RNA) III (DNA directed) polypeptide B): ISO from ClinVar PMID:25339210
- Prkg1 (protein kinase, cGMP-dependent, type I): ISO PMID:20463352
- Prl (prolactin): ISO from CTD PMID:15829128
- Prop1 (paired like homeodomain factor 1): ISO PMID:15941866
- Rims1 (regulating synaptic membrane exocytosis 1): ISO from ClinVar PMID:28492532
- Ryr1 (ryanodine receptor 1, skeletal muscle): ISO from ClinVar PMID:11873057
- Scn4a (sodium channel, voltage-gated, type IV, alpha): ISO from ClinVar PMID:1310898
- Setd5 (SET domain containing 5): ISO from ClinVar PMID:25741868
- Slc29a3 (solute carrier family 29 (nucleoside transporters), member 3): ISO from CTD PMID:20140240
- Snrpe (small nuclear ribonucleoprotein E): IAGP PMID:22258617
- Sohlh1 (spermatogenesis and oogenesis specific basic helix-loop-helix 1): ISO from ClinVar PMID:25741868
- Spop (speckle-type BTB/POZ protein): ISO from ClinVar PMID:25741868
- Srd5a2 (steroid 5 alpha-reductase 2): ISO from ClinVar PMID:12699446
- Stag3 (STAG3 cohesin complex component): ISO from ClinVar PMID:25741868
- Star (steroidogenic acute regulatory protein): ISO PMID:17880366
- Stk11 (serine/threonine kinase 11): ISO from ClinVar PMID:25741868
- Tac2 (tachykinin 2): ISO from CTD PMID:19079066
- Tacr3 (tachykinin receptor 3): ISO from CTD PMID:19079066
- Triobp (TRIO and F-actin binding protein): ISO from ClinVar PMID:24033266
- Tsc2 (TSC complex subunit 2): ISO from ClinVar PMID:25741868

Genes annotated directly: ISO from ClinVar (5):
- Taldo1 (transaldolase 1)
- mt-Nd1 (NADH dehydrogenase 1, mitochondrial)
- Ash1l (ASH1 like histone lysine methyltransferase)
- Utrn (utrophin)
- Prmt7 (protein arginine N-methyltransferase 7)

Further genes annotated to more specific terms (122):
Tcf12, Clpp, Fmr1, Nos2, Slc35a2, Ppp2r3c, Wdr11, Sema3e, Zswim7, Dap3, Nlgn3, Tymp, Sra1, Cpe, Wnt4, Trp53, Cat, Dusp6, Plekhg5, Sos1, Sox9, Akr1c6, Vdr, Kiss1, Esr2,
Tspyl1, Huwe1, Bbip1, Dmrt2, Tbc1d20, Dmrt1, Bnc1, Twnk, Rnf216, Fgf17, Tubb3, Dhh, Fancl, Mrpl49, Nr2f2, Psmc3ip, Kcna1, Gata4, Plxna3, Otud4, Ccdc141, Pogz, Rab18, Ar, Mrps22,
Dpyd, Nup107, Chek2, Tgfbr2, Phf6, Foxa2, Rspo1, Otx2, Zfpm2, Fbn1, Pou6f2, Polr3a, Fezf1, Prok2, Gh, Man2c1, Nhlh2, Rab3gap2, Rab3gap1, Cbx2, Atrx, Alk, Hsd17b4, Dcaf17, Igf1,
Pten, Hrob, Arhgap35, Sox11, Sod1, Lmna, Igfbp3, Sema3f, Ptch1, Scn2a, Fshr, Sin3a, Sry, Stat1, Sox10, Flrt3, Lgr4, Hs6st1, Bmp15, Klb, Nsmf, Axl, Prokr2, Spidr, Tanc2,
Gpn2, Tafazzin, Ercc6, Sema3a, Lars2, Ocrl, Spry4, Gli2, Eral1, Sod2, Nrxn1, Igsf1, mt-Te, Hars2, Cdh1, Akr1c21, Elmod3, Wt1, Arhgap5, Dhx37, Emx2, Sncb
